Organism: Macaca mulatta
Source: Gene Ontology annotations
Aspect: biological process
Evidence codes: IEA electronic annotation

Genes annotated directly (3):
- ANXA1 (annexin A1): involved in, IEA
- ASCL2 (achaete-scute family bHLH transcription factor 2): involved in, IEA
- SOCS5 (suppressor of cytokine signaling 5): involved in, IEA

GO term: negative regulation of T-helper 2 cell differentiation
Any process that stops, prevents, or reduces the frequency, rate or extent of T-helper 2 cell differentiation.
Identifier: GO:0045629
Synonyms: down regulation of T-helper 2 cell differentiation; down-regulation of T-helper 2 cell differentiation; downregulation of T-helper 2 cell differentiation
Parent terms: is a negative regulation of immune effector process; is a negative regulation of type 2 immune response; is a negative regulation of T-helper cell differentiation; is a regulation of T-helper 2 cell differentiation
Regulates: negatively regulates T-helper 2 cell differentiation
